Organism: Escherichia coli K-12
Source: Gene Ontology annotations
Aspect: biological process
Evidence codes: IEA electronic annotation

Genes annotated directly (2):
- opgD (glucans biosynthesis protein D): involved in, IEA
- opgG (osmoregulated periplasmic glucans biosynthesis protein G): involved in, IEA

Further genes annotated to more specific terms (117):
- rffG (dTDP-glucose 4,6-dehydratase 2)
- nfrB (cyclic di-3',5'-guanylate-activated glycosyltransferase)
- rfbX (polyisoprenol-linked O16-antigen repeat unit flippase)
- rffC (dTDP-4-amino-4,6-dideoxy-D-galactose acyltransferase)
- yjbF (lipoprotein YjbF)
- lpxL (lauroyl acyltransferase)
- wzxE (lipid IIIECA flippase)
- glpX (fructose-1,6-bisphosphatase 2)
- rfbC (dTDP-4-dehydrorhamnose 3,5-epimerase)
- rffH (glucose-1-phosphate thymidylyltransferase 2)
- gpmA (2,3-bisphosphoglycerate-dependent phosphoglycerate mutase)
- wzzE (enterobacterial common antigen polysaccharide co-polymerase)
- pgi (glucose-6-phosphate isomerase)
- waaJ (UDP-glucose:(glucosyl)LPS alpha-1,2-glucosyltransferase)
- pgk (phosphoglycerate kinase)
- yjbH (putative lipoprotein YjbH)
- fbaA (fructose-bisphosphate aldolase class II)
- ppc (phosphoenolpyruvate carboxylase)
- glgB (1,4-alpha-glucan branching enzyme)
- tpiA (triose-phosphate isomerase)
- rfaD (ADP-L-glycero-D-mannoheptose 6-epimerase)
- waaA (KDO transferase)
- wcaC (colanic acid biosynthesis galactosyltransferase WcaC)
- sdaB (L-serine deaminase II)
- wcaI (colanic acid biosynthesis fucosyltransferase WcaI)
- wecB (UDP-N-acetylglucosamine 2-epimerase)
- kdsC (3-deoxy-D-manno-octulosonate 8-phosphate phosphatase KdsC)
- waaP (lipopolysaccharide core heptose (I) kinase)
- fbp (fructose-1,6-bisphosphatase 1)
- opgE (phosphoethanolamine transferase OpgE)
- arnT (lipid IVA 4-amino-4-deoxy-L-arabinosyltransferase)
- ugd (UDP-glucose 6-dehydrogenase)
- waaO (UDP-D-glucose:(glucosyl)LPS alpha-1,3-glucosyltransferase)
- wecH (O-acetyltransferase WecH)
- gutQ (D-arabinose 5-phosphate isomerase GutQ)
- glf (UDP-galactopyranose mutase)
- opgB (phosphoglycerol transferase I)
- lpxA (acyl-)
- malQ (4-alpha-glucanotransferase)
- yjbE (uncharacterized protein YjbE)
- wcaK (colanic acid biosynthesis pyruvyl transferase WcaK)
- glgA (glycogen synthase)
- opgC (osmoregulated periplasmic glucans (OPG) biosynthesis protein C)
- waaZ (lipopolysaccharide core biosynthesis protein WaaZ)
- arnB (UDP-4-amino-4-deoxy-L-arabinose aminotransferase)
- wcaF (colanic acid biosynthesis acetyltransferase WcaF)
- wzzB (O-antigen co-polymerase)
- rfbA (glucose-1-phosphate thymidylyltransferase 1)
- galU (UTP--glucose-1-phosphate uridylyltransferase)
- gmhA (D-sedoheptulose 7-phosphate isomerase)
- arnC (undecaprenyl-phosphate 4-deoxy-4-formamido-L-arabinose transferase)
- mepS (peptidoglycan endopeptidase/peptidoglycan L,D-carboxypeptidase)
- wcaD (colanic acid polymerase)
- galF (UTP:glucose-1-phosphate uridylyltransferase, low activity)
- ycfT (inner membrane protein YcfT)
- wzyE (enterobacterial common antigen polymerase)
- glgC (glucose-1-phosphate adenylyltransferase)
- waaU (putative ADP-heptose:LPS heptosyltransferase 4)
- waaC (ADP-heptose:LPS heptosyltransferase 1)
- sdaA (L-serine deaminase I)
- wcaE (GDP-Fuc:2/3-O-Ac-alpha-L-Fuc-(1->3)-alpha-D-Glc-PP-Und alpha-(1,4)-fucosyltransferase)
- rfbD (dTDP-4-dehydrorhamnose reductase)
- eptA (phosphoethanolamine transferase EptA)
- arnF (undecaprenyl-phosphate-alpha-L-Ara4N flippase - ArnF subunit)
- mepM (peptidoglycan endopeptidase MepM)
- eptC (phosphoethanolamine transferase EptC)
- pck (phosphoenolpyruvate carboxykinase (ATP))
- wcaL (putative colanic acid biosynthesis glycosyl transferase WcaL)
- wcaM (putative colanic acid biosynthesis protein WcaM)
- gmhB (D-glycero-beta-D-manno-heptose-1,7-bisphosphate 7-phosphatase)
- wecA (UDP-N-acetylglucosamine--undecaprenyl-phosphate N-acetylglucosaminephosphotransferase)
- rfbB (dTDP-glucose 4,6-dehydratase 1)
- wbbI (beta-1,6-galactofuranosyltransferase WbbI)
- waaS (lipopolysaccharide core biosynthesis protein WaaS)
- yedP (putative mannosyl-3-phosphoglycerate phosphatase)
- tdcG (L-serine deaminase III)
- arnA (fused UDP-4-amino-4-deoxy-L-arabinose formyltransferase/UDP-glucuronate dehydrogenase)
- wcaA (UDP-glucuronate:2-O-Ac-beta-D-Gal-(1->3)-alpha-L-Fuc-(1->4)-2/3-O-Ac-alpha-L-Fuc-(1->3)-beta-D-Glc-PP-Und beta-(1,3)-glucuronosyltransferase)
- arnD (putative 4-deoxy-4-formamido-L-arabinose-phosphoundecaprenol deformylase ArnD)
- opgH (osmoregulated periplasmic glucans biosynthesis protein H)
- lpxM (Lipid A biosynthesis myristoyltransferase)
- mepH (peptidoglycan endopeptidase/peptidoglycan L,D-carboxypeptidase MepH)
- yjbG (capsule biosynthesis GfcC family protein YjbG)
- wbbJ (putative lipopolysaccharide biosynthesis O-acetyl transferase WbbJ)
- waaG (lipopolysaccharide glucosyltransferase I)
- waaQ (lipopolysaccharide core heptosyltransferase 3)
- otsB (trehalose-6-phosphate phosphatase)
- yfdG (putative bactoprenol-linked glucose translocase)
- wzxC (colanic acid repeat unit flippase)
- hldE (fused heptose 7-phosphate kinase/heptose 1-phosphate adenyltransferase)
- mepK (peptidoglycan L,D-endopeptidase)
- waaB (UDP-D-galactose:(glucosyl)lipopolysaccharide-1,6-D-galactosyltransferase)
- kdsD (D-arabinose 5-phosphate isomerase KdsD)
- yhbX (putative hydrolase YhbX)
- wbbK (putative glycosyltransferase WbbK)
- waaY (lipopolysaccharide core heptose (II) kinase)
- wecC (UDP-N-acetyl-D-mannosamine dehydrogenase)
- otsA (trehalose-6-phosphate synthase)
- lpxP (palmitoleoyl acyltransferase)
- lpxK (tetraacyldisaccharide 4'-kinase)
- bcsA (cellulose synthase catalytic subunit)
- kdsA (3-deoxy-D-manno-octulosonate 8-phosphate synthase)
- waaL (O-antigen ligase)
- yhjR (PF10945 family protein YhjR)
- lpxT (lipid A-core phosphotransferase)
- yggF (fructose 1,6-bisphosphatase YggF)
- ppsA (phosphoenolpyruvate synthetase)
- waaF (ADP-heptose--LPS heptosyltransferase 2)
- wecF (TDP-N-acetylfucosamine:lipid II N-acetylfucosaminyltransferase)
- wecE (dTDP-4-dehydro-6-deoxy-D-glucose transaminase)
- wcaB (colanic acid biosynthesis acetyltransferase WcaB)
- rffM (UDP-N-acetyl-D-mannosaminuronic acid transferase)
- arnE (undecaprenyl-phosphate-alpha-L-Ara4N flippase - ArnE subunit)
- kdsB (3-deoxy-manno-octulosonate cytidylyltransferase)
- cpsB (mannose-1-phosphate guanylyltransferase)
- bcsC (cellulose synthase outer membrane channel)
- maeA (malate dehydrogenase (oxaloacetate-decarboxylating))

GO term: carbohydrate biosynthetic process
The chemical reactions and pathways resulting in the formation of carbohydrates, any of a group of organic compounds based of the general formula Cx(H2O)y.
Identifier: GO:0016051
Synonyms: anabolic carbohydrate metabolic process; anabolic carbohydrate metabolism; carbohydrate anabolism; carbohydrate biosynthesis; carbohydrate formation; carbohydrate synthesis
Parent terms: is a carbohydrate metabolic process; is a biosynthetic process
Child terms with annotated genes: polysaccharide biosynthetic process (101); oligosaccharide biosynthetic process (27); monosaccharide biosynthetic process (19); mannosylglycerate biosynthetic process (1)
